calcified aortic valve
Mus musculus, Mouse Genome Informatics, Mammalian Phenotype annotations of single-gene genotypes

pathologic deposition of calcium salts in the aortic valve

Identifier: MP:0006116
Synonyms: aortic valve calcification; calcified aortic semi-lunar valve; calcified aortic semilunar valve; calcified left semi-lunar valve; calcified left semilunar valve; calcified left ventriculoarterial junction
Parent terms: is a abnormal aortic valve morphology
Child terms with annotated genes: calcified aortic valve cusp (3); calcified aortic valve annulus (1)

Genes whose perturbation gives this phenotype (3):
- Ackr3 (atypical chemokine receptor 3): Ackr3<tm1.1Fma>/Ackr3<tm1.1Fma> PMID:17804806
- Egfr (epidermal growth factor receptor): Egfr<wa2>/Egfr<wa2> PMID:25997932
- Mgp (matrix Gla protein): Mgp<tm1Kry>/Mgp<tm1Kry> PMID:9052783

Further genes annotated to more specific terms (4):
Notch1 Rbpj Spp1 Kl
